Organism: Caenorhabditis elegans
Source: Alliance of Genome Resources disease annotations
Evidence codes: IEA electronic annotation

Associated genes (10):
- hda-1 (Histone deacetylase 1): marker via orthology, IEA based on HDAC1 (Hsa), HDAC2 (Hsa)
- hda-3 (Histone deacetylase): marker via orthology, IEA based on HDAC1 (Hsa), HDAC2 (Hsa)
- hda-4 (Histone deacetylase 4): marker via orthology, IEA based on HDAC7 (Hsa)
- jmjd-2 (Lysine-specific demethylase 4): marker via orthology, IEA based on KDM4A (Hsa), KDM4B (Hsa), KDM4C (Hsa)
- lin-12 (lin-12/Notch intracellular domain): implicated via orthology, IEA based on NOTCH4 (Hsa)
- lsd-1 (Lysine-specific histone demethylase): marker via orthology, IEA based on KDM1A (Hsa)
- ptpn-22 (Protein-tyrosine-phosphatase): implicated via orthology, IEA based on PTPN22 (Hsa)
- rbr-2 (Lysine-specific demethylase rbr-2): marker via orthology, IEA based on KDM5A (Hsa)
- set-11 (SET domain-containing protein): marker via orthology, IEA based on EHMT2 (Hsa)
- spr-5 (Lysine-specific histone demethylase 1): marker via orthology, IEA based on KDM1A (Hsa)

Disease: alopecia areata
An autoimmune disease resulting in the loss of hair on the scalp and elsewhere on the body initially causing bald spots.
Identifier: DOID:986
Synonyms: alopecia circumscripta; circumscribed alopecia
Parent terms: is a autoimmune disease of skin and connective tissue; is a alopecia
